# NSC275428

Organism: Homo sapiens
Source: Probes & Drugs

Targets (4):
- IDO1 (indoleamine 2,3-dioxygenase 1): biochemical pActivity 4.57
- PAX8 (paired box 8): cellular pActivity 4.77
- TDO2 (tryptophan 2,3-dioxygenase): biochemical pActivity 4.75
- CASP6 (caspase 6): biochemical pActivity 5.39
